# Regulation of Centrosome Cycle (GO:0046605)

Organism: Homo sapiens
Source: Enrichr library GO Biological Process 2026
Set type: genes annotated to a Gene Ontology biological process
Resource: http://www.geneontology.org/

Genes (31):
WDR62 CHMP4C AURKA CUL1 CHMP1A CCNL2 NAT10 VPS4B CHMP4B CHMP2B MARK4 GEN1 FBXW5 CHMP5 CHMP1B NPM1 SKP1 CDK11A CHMP2A CCNL1 SIRT1 CEP131 FBXL13 RAB6C XRCC3
CDK11B CHMP3 PDCD6IP PKHD1 ATF5 RBX1
